Organism: Homo sapiens
Source: Enrichr library DepMap CRISPR GeneDependency CellLines 2023
Set type: genes whose CRISPR knockout reduces the fitness of a cancer cell line
Resource: https://depmap.org/

Genes (418):
ABHD17A, ABRAXAS1, ADAT3, ADRM1, ADSS2, AK2, ALAD, ALAS1, ANAPC13, ANKRD52, ANXA8L1, AP3S1, APBA2, API5, AQP12B, AQP7, ARMC5, ASB3, ATG14, ATG9A, ATIC, ATMIN, ATP1B3, ATP5MC2, ATP5MGL,
AVPR1B, BAP1, BATF3, BCS1L, BLTP2, BMPR1A, BRAP, BRAT1, BRCA2, BRD2, BSG, C18ORF21, C1D, C1QBP, C2CD3, C9orf78, CAD, CADM4, CAND1, CBFB, CCDC12, CCDC6, CCND3, CD2BP2, CDIN1,
CEP135, CEP57, CEP63, CEP85, CEP97, CFDP1, CHCHD3, CHKA, CHTF8, CHTOP, CIP2A, CIRSR, CIT, CITED4, CLK2, CLPB, CMC1, CNN2, COA5, COA7, COASY, COQ2, COQ5, COQ7, COX11,
COX15, COX5B, COX6C, CPOX, CR1L, CRIPT, CS, CTC1, CTDNEP1, CWC25, CYC1, DAXX, DCTN1, DDX28, DHODH, DHX35, DLD, DLST, DMAC2, DNAJA1, DNLZ, DPY19L2, DPY30, DRAP1, DROSHA,
DUSP22, EAF1, EEFSEC, ELOF1, EP300, EPC1, ERAL1, FAAP24, FADS3, FANCM, FBLIM1, FBXO42, FCHO1, FH, FIS1, FKBPL, FLCN, FOLH1, FOXK1, FPGS, FUBP1, G6PD, GAB2, GADD45GIP1, GAGE12H,
GART, GCLC, GCN1, GCSH, GFM1, GGTLC1, GLRX5, GLS, GNA11, GOLGA6L6, GOLGA8M, GOLGA8R, GPATCH1, GPI, GSDMA, H2AC25, H2AC7, H2AC8, H3-4, HAX1, HEATR3, HEMK2, HLA-C, HMBS, HNRNPA1,
HNRNPA1L2, HSD3B1, HSPA14, HTRA2, HUS1, IDH3A, IER3IP1, IGFBP7, IGLON5, IKZF1, IMMT, IMPDH2, INTS10, INTS13, INTS14, INTS15, IPPK, IREB2, IRF4, ISCA1, ITPA, ITPK1, JMJD6, JUNB, KCNC4,
KDM8, KEAP1, KHSRP, KNTC1, KPNA2, KRT33A, KRTAP5-1, LCE1B, LCE3C, LCE3D, LDLR, LENG1, LGALS9, LGALS9B, LIAS, LIG1, LLPH, MARCHF5, MARCHF8, MBNL1, MCPH1, MDC1, MDM2, MDM4, MED24,
MED7, METTL17, MGAT1, MIMS1, MIX23, MMP28, MRE11, MRPL11, MRPL14, MRPL15, MRPL20, MRPL3, MRPL50, MRPS15, MRPS17, MRPS18B, MRPS2, MRPS26, MRPS33, MRPS9, MT1G, MT2A, MTA2, MTCH2, MTHFD1,
MTX2, MXRA7, MYB, MYBL2, NACA2, NAMPT, NARS2, NCOA4, NDUFA10, NDUFA13, NDUFA2, NDUFA6, NDUFA8, NDUFA9, NDUFAF3, NDUFB4, NDUFB6, NDUFS1, NDUFS2, NDUFS3, NDUFV1, NDUFV2, NFE2L3, NFRKB, NHLH2,
NME6, NMNAT1, NPEPPS, NPM3, NSRP1, NUPR2, OLFML3, OR10C1, OR4N2, OR7G2, OR8A1, ORC3, PALB2, PARS2, PCNP, PDCD6IP, PDSS1, PDSS2, PEF1, PFAS, PGM5, PHF12, PHF23, PHGR1, PIAS4,
PMM2, PNISR, PNKP, POLE3, POLQ, POLR1G, POM121, POT1, POTEH, POU3F3, PPCDC, PPCS, PPM1D, PPP2R2A, PPP6C, PRADC1, PRB2, PRCC, PRDM10, PRKRIP1, PRUNE1, PSME2, PSMF1, PTBP1, PTPN1,
PTPN2, QRSL1, RAB6A, RAB7A, RANBP1, RARS2, RB1CC1, RBIS, RBM18, RBM5, REV1, RFK, RFWD3, RHEX, RHOA, RNF168, RORC, RPIA, RPP25L, RPRD1B, RRAGA, RRAGC, RTTN, SBNO2, SCAF4,
SDHA, SDHAF2, SDHB, SEPHS2, SEPSECS, SEPTIN14, SET, SFTA2, SHC1, SLC20A1, SLC25A5, SLC3A2, SLC4A7, SLC6A8, SLC7A1, SLC7A5, SNRPA, SOS1, SP110, SPATA31A3, SPATA31A7, SREK1, SRRD, STAG1, STAT3,
STEEP1, STN1, STT3B, SUV39H1, SUZ12, TADA1, TAF13, TAFAZZIN, TBX1, TDP2, TEFM, TEN1, TIAL1, TIMM8A, TKT, TMEM127, TMEM167A, TMEM41B, TMEM97, TMX2, TPRKB, TRIP6, TRMT6, TRMT61A, TSLIG3B,
TUBD1, TUBE1, TUFM, TWNK, TXNRD1, UBA6, UBB, UBE2Z, UBE3D, UBIAD1, UCHL5, UMPS, UQCRB, USB1, USE1, USF2, USP1, UTP14A, VDAC2, VPS16, VPS52, VPS53, VTI1B, WAPL, WDR44,
WDR48, WDR59, WDR73, XAGE3, XRCC1, XRCC2, YJEFN3, YME1L1, YTHDF2, ZBTB12, ZC3HC1, ZFAND5, ZNF468, ZNF479, ZNHIT1, ZRANB2, ZW10, ZWILCH

Set: SUP-M2
